# decreased double-strand break repair via nonhomologous end joining

Organism: Schizosaccharomyces pombe
Source: PomBase single-locus phenotype annotations

A cellular process phenotype observed in the vegetative growth phase of the life cycle in which the occurrence of double-strand break repair via nonhomologous end joining (NHEJ) is decreased. NHEJ is the repair of double-strand breaks in DNA in which the two broken ends are rejoined with little or no sequence complementarity.

Genes whose perturbation gives this phenotype (9):
- arp8 (Ino80 complex subunit Arp8): arp8-4A (amino_acid_mutation, Not assayed or wild type, reporter gene assay) PMID:39387272; arp8::ura4+ (disruption, Not assayed or wild type, reporter gene assay) PMID:39387272
- ctp1 (CtIP family endonuclease): ctp1delta (deletion, quantitative PCR) PMID:28292918
- hhp1 (serine/threonine protein kinase (CK1 family) Hhp1): hhp1delta (deletion, reporter gene assay) PMID:39387272
- lig4 (DNA repair ligase Lig4): lig4delta (deletion, quantitative PCR) PMID:28292918; lig4delta (deletion, reporter gene assay) PMID:19798055; lig4delta (deletion, Other) PMID:18062930; 2 more
- mre11 (Mre11 nuclease): mre11-L154D (amino_acid_mutation, Not assayed or wild type, Other) PMID:23188080; mre11delta (deletion, Other) PMID:23188080; mre11delta (deletion, quantitative PCR) PMID:28292918; 5 more
- nbs1 (Mre11 complex BRCT domain subunit Nbs1): nbs1delta (deletion, Other) PMID:23188080; nbs1delta (deletion, quantitative PCR) PMID:28292918
- pku70 (Ku domain protein Pku70): pku70delta (deletion, quantitative PCR) PMID:28292918; pku70delta (deletion, reporter gene assay) PMID:11226171; pku70delta (deletion, cell growth assay) PMID:15226425
- rad50 (DNA repair protein Rad50): rad50delta (deletion, Other) PMID:23188080; rad50delta (deletion, quantitative PCR) PMID:28292918
- xlf1 (XRCC4-like factor xlf1): xlf1delta (deletion, Plasmid maintenance assay) PMID:25533340; xlf1-EE (amino_acid_mutation, Not assayed or wild type, Plasmid maintenance assay) PMID:25533340

Identifier: FYPO:0004287
Synonyms: decreased double-strand break repair via nonhomologous end joining during vegetative growth; decreased NHEJ; decreased nonhomologous end joining; reduced double-strand break repair via nonhomologous end joining
Parent terms: is a abnormal double-strand break repair during vegetative growth
